# MIS12

Organism: Homo sapiens
Source: Enrichr library BioPlex 2017
Set type: proteins that physically interact with the named protein or belong to its complex
Resource: http://bioplex.hms.harvard.edu/

Genes (11):
KIF2B, PMF1, MAFF, HSFY1, DSN1, SPC25, NSL1, SPC24, CENPC, BUB1, ZWINT
